GO term: regulation of MAPK cascade
Species: Mus musculus
Database: Gene Ontology annotations
Description: Any process that modulates the frequency, rate or extent of signal transduction mediated by the MAP kinase (MAPK) cascade.
Identifier: GO:0043408
Synonyms: regulation of MAP kinase cascade; regulation of MAP kinase kinase kinase cascade; regulation of MAPKKK cascade; regulation of mitogen activated protein kinase cascade; regulation of mitogen activated protein kinase kinase kinase cascade; regulation of mitogen-activated protein kinase cascade
Parent terms: is a regulation of intracellular signal transduction
Regulates: regulates MAPK cascade
Child terms with annotated genes: regulation of stress-activated MAPK cascade (39); negative regulation of MAPK cascade (190); positive regulation of MAPK cascade (538); regulation of JNK cascade (170); regulation of ERK1 and ERK2 cascade (326); regulation of ERK5 cascade (5); regulation of p38MAPK cascade (46)
Aspect: biological process
Further genes annotated only to more specific terms: 705
Evidence codes: IBA biological aspect of ancestor; IDA direct assay; IEA electronic annotation; IGI genetic interaction; IMP mutant phenotype; ISO sequence orthology; ISS sequence or structural similarity

Genes annotated directly (19):
- Cd24a (CD24a antigen): involved in, ISS; IEA; ISO; ISS PMID:11313396
- Drd2 (dopamine receptor D2): involved in, ISO; IEA
- Fshr (follicle stimulating hormone receptor): acts upstream of or within, IMP (regulates MAPK cascade) PMID:12204217
- Grb2 (growth factor receptor bound protein 2): acts upstream of or within, IGI with Shank3 PMID:15569713 | involved in, IBA
- Id1 (inhibitor of DNA binding 1, HLH protein): acts upstream of or within, IMP PMID:17717145
- Lbh (limb-bud and heart): involved in, ISS; IEA; ISO
- Myoc (myocilin): involved in, ISS; IEA; ISO
- Nf1 (neurofibromin 1): acts upstream of or within, IGI with Pak1 PMID:25242307
- Pak1 (p21 (RAC1) activated kinase 1): acts upstream of or within, IGI with Nf1 PMID:25242307 | involved in, IBA
- Prdm11 (PR domain containing 11): involved in, ISS; ISO
- Psap (prosaposin): acts upstream of or within, IMP (regulates MAPK cascade) PMID:11105903
- Ptpn11 (protein tyrosine phosphatase, non-receptor type 11): acts upstream of or within, IMP PMID:12937170; IMP PMID:15273746
- Rnf41 (ring finger protein 41): acts upstream of or within, ISO
- Stk40 (serine/threonine kinase 40): acts upstream of or within, IMP PMID:23293024 | involved in, IBA
- Syngap1 (synaptic Ras GTPase activating protein 1 homolog (rat)): acts upstream of or within, IMP (regulates MAPK cascade) PMID:12427827
- Timp2 (tissue inhibitor of metalloproteinase 2): acts upstream of or within, IDA PMID:15901773
- Tlr13 (toll-like receptor 13): acts upstream of or within, IGI with Map3k7 (regulates MAPK cascade) PMID:21131352
- Ulk4 (unc-51-like kinase 4): acts upstream of or within, ISO
- Vrk2 (vaccinia related kinase 2): involved in, ISS; IEA; ISO

Genes annotated directly: involved in, IEA (4):
Bmp4 Hrh4 Npffr2 Traf2

Genes annotated directly: involved in, IBA (17):
Kdr, Map4k4, Stk3, Pak2, Pak4, Sla, Csf1r, Grap2, Pak5, Taok2, Pak3, Pak6, Taok3, Grap, Mink1, Tnik, Stk4

Genes annotated directly: involved in, IEA; ISO (8):
- Atp6ap2 (ATPase, H+ transporting, lysosomal accessory protein 2)
- Map3k7 (mitogen-activated protein kinase kinase kinase 7)
- Tab3 (TGF-beta activated kinase 1/MAP3K7 binding protein 3)
- Phlpp1 (PH domain and leucine rich repeat protein phosphatase 1)
- Tab2 (TGF-beta activated kinase 1/MAP3K7 binding protein 2)
- Shoc2 (Shoc2, leucine rich repeat scaffold protein)
- Ren1 (renin 1 structural)
- Tab1 (TGF-beta activated kinase 1/MAP3K7 binding protein 1)

Genes annotated directly: involved in, ISO (6):
App, Ren2, Ntrk2, Mylk2, Wdr54, Grin2b

Shown not to apply (2):
- Lmbrd1 (LMBR1 domain containing 1): acts upstream of or within, IMP PMID:24078630
- Pik3ap1 (phosphoinositide-3-kinase adaptor protein 1): involved in, IMP PMID:22187458

Complexes and other annotated entities (2):
- Amyloid-beta protein 40/42 oligomeric complex: involved in, ISS
- Amyloid-beta protein 42 oligomeric complex: involved in, IDA PMID:15190117
